Organism: Gallus gallus
Source: Gene Ontology annotations
Aspect: cellular component
Evidence codes: IBA biological aspect of ancestor; IEA electronic annotation; ISS sequence or structural similarity

Genes annotated directly (2):
- PALM (paralemmin): is active in, IBA | located in, IEA; ISS PMID:9813098
- SLC9A5 (solute carrier family 9 member A5): located in, IEA

Further genes annotated to more specific terms (77):
FBXO2, ABHD17C, RHOA, SEZ6, DTNBP1, GRID2, ABHD17B, A0A8V0ZAK7, ABR, CTTNBP2, SLC9A6, PTEN, GPER1, FMR1, SHANK3, A0A8V0YC00, ARC, APBA1, GIPC1, LZTS1, FRMPD4, ARHGAP44, DGKI, CLCN2, SHISA8,
MYH10, KCND2, PRKAR2B, OPHN1, APBA2, HOMER1, PPFIA2, APP, SHISA9, ADORA1, GRIA1, CTTN, ZDHHC12, NR1D1, CD3E, ALS2, TENM2, ATP6AP2, ZNF804A, FARP1, PTPRO, GABRB3, SYNPO, AKAP5, KBP,
ITGB1, SHANK2, BLOC1S6, SRGAP2, EEA1, TRPV1, LZTS3, DAGLA, GRIN2A, GRIA4, APBA3, NGFR, PSD, SHISA6, FXR1, GPM6A, GRM3, RPH3A, NOS1, GRIA2, PALMD, NTRK2, STRN, GPHN, PDLIM4,
NEURL1, BCR

GO term: neuron spine
A small membranous protrusion, often ending in a bulbous head and attached to the neuron by a narrow stalk or neck.
Identifier: GO:0044309
Parent terms: is a neuron projection
Child terms with annotated genes: dendritic spine (76); axonal spine (2)
